GO term: response to inositol
Species: Mus musculus
Database: Gene Ontology annotations
Description: Any process that results in a change in state or activity of a cell or an organism (in terms of movement, secretion, enzyme production, gene expression, etc.) as a result of an inositol stimulus.
Identifier: GO:1902140
Parent terms: is a response to oxygen-containing compound
Aspect: biological process
Evidence codes: IDA direct assay

Genes annotated directly (4):
- Ift80 (intraflagellar transport 80): acts upstream of or within, IDA PMID:34093381
- Inpp5e (inositol polyphosphate-5-phosphatase E): acts upstream of or within, IDA PMID:34093381
- Mkks (McKusick-Kaufman syndrome): acts upstream of or within, IDA PMID:34093381
- Smo (smoothened, frizzled class receptor): acts upstream of or within, IDA PMID:34093381
